# POU2F2 (POU class 2 homeobox 2)

Organism: Homo sapiens
Source: TFLink, small-scale evidence

Targets (28):
- SPP1 (secreted phosphoprotein 1): inferred by curator [TRED, TRRUST]; PMID 17202159, 29087512, 11126367
- POU2AF1 (POU class 2 homeobox associating factor 1): chromatin immunoprecipitation assay, inferred by curator [GTRD, TRED]; PMID 27924024, 17202159
- TRA (T cell receptor alpha locus): inferred by curator [TRRUST]; PMID 29087512, 11385613
- ETS1 (ETS proto-oncogene 1, transcription factor): chromatin immunoprecipitation assay, inferred by curator [GTRD, TRED]; PMID 27924024, 17202159
- VIP (vasoactive intestinal peptide): inferred by curator [TRED]; PMID 17202159
- PNOC (prepronociceptin): chromatin immunoprecipitation assay, inferred by curator [GTRD, TRED]; PMID 27924024, 17202159
- GTF2B (general transcription factor IIB): chromatin immunoprecipitation assay, inferred by curator [GTRD, ReMap, TRED]; PMID 29126285, 27924024, 17202159
- MS4A2 (membrane spanning 4-domains A2): inferred by curator [TRED]; PMID 17202159
- REL (REL proto-oncogene, NF-kB subunit): chromatin immunoprecipitation assay, inferred by curator [GTRD, ReMap, TRED]; PMID 29126285, 27924024, 17202159
- LYN (LYN proto-oncogene, Src family tyrosine kinase): chromatin immunoprecipitation assay, inferred by curator [GTRD, ReMap, TRED]; PMID 29126285, 27924024, 17202159
- SPIB (Spi-B transcription factor): chromatin immunoprecipitation assay, inferred by curator [GTRD, ReMap, TRRUST]; PMID 29126285, 29087512, 24801987, 27924024
- IL5 (interleukin 5): chromatin immunoprecipitation assay, inferred by curator [GTRD, ReMap, TRED, TRRUST]; PMID 29126285, 27924024, 10491186, 17202159, 29087512
- IVL (involucrin): chromatin immunoprecipitation assay, inferred by curator [ReMap, TRED]; PMID 29126285, 17202159
- HBB (hemoglobin subunit beta): inferred by curator [TRRUST]; PMID 2302733, 29087512
- SPI1 (Spi-1 proto-oncogene): chromatin immunoprecipitation assay, inferred by curator [FANTOM4_via_DoRothEA, GTRD, ReMap, TRED, TRRUST]; PMID 29126285, 12592383, 20211142, 27924024, 8663022, 17202159 and 1 more
- ITGAX (integrin subunit alpha X): chromatin immunoprecipitation assay, inferred by curator [GTRD, ReMap, TRED]; PMID 29126285, 27924024, 17202159
- IL4 (interleukin 4): inferred by curator [TRED]; PMID 17202159
- CD79A (CD79a molecule): chromatin immunoprecipitation assay, inferred by curator [GTRD, ReMap, TRED]; PMID 29126285, 27924024, 17202159
- NOL3 (nucleolar protein 3): chromatin immunoprecipitation assay, inferred by curator [GTRD, ReMap, TRED]; PMID 29126285, 27924024, 17202159
- CD22 (CD22 molecule): chromatin immunoprecipitation assay, inferred by curator [GTRD, ReMap, TRED]; PMID 29126285, 27924024, 17202159
- HLA-DRA (major histocompatibility complex, class II, DR alpha): chromatin immunoprecipitation assay, inferred by curator [GTRD, ReMap, TRED, TRRUST]; PMID 29126285, 7629508, 27924024, 17202159, 29087512
- ID2 (inhibitor of DNA binding 2): chromatin immunoprecipitation assay, inferred by curator [GTRD, ReMap, TRRUST]; PMID 29126285, 29087512, 24801987, 27924024
- CCR5 (C-C motif chemokine receptor 5): chromatin immunoprecipitation assay, inferred by curator [ReMap, TRED]; PMID 29126285, 17202159
- H2BC4;H2BC6;H2BC7;H2BC8;H2BC10: chromatin immunoprecipitation assay, inferred by curator [FANTOM4_via_DoRothEA, GTRD, ReMap]; PMID 1658749, 29126285, 27924024, 20211142
- TK1 (thymidine kinase 1): chromatin immunoprecipitation assay, inferred by curator [GTRD, ReMap, TRRUST]; PMID 15831936, 29087512, 29126285, 27924024
- HLA-DOB (major histocompatibility complex, class II, DO beta): inferred by curator [TRED, TRRUST]; PMID 17202159, 29087512, 12938212
- IL2 (interleukin 2): inferred by curator [TRED]; PMID 17202159
- MYC (MYC proto-oncogene, bHLH transcription factor): chromatin immunoprecipitation assay, inferred by curator [GTRD, ReMap, TRED]; PMID 29126285, 27924024, 17202159
